Organism: Mus musculus
Source: Mouse Genome Informatics, Mammalian Phenotype annotations of single-gene genotypes

Genes whose perturbation gives this phenotype (2):
- Stk4 (serine/threonine kinase 4): Stk4<Gt(AJ0315)Wtsi>/Stk4<Gt(AJ0315)Wtsi> PMID:19073936
- Ptprc (protein tyrosine phosphatase receptor type C): Ptprc<loc>/Ptprc<loc>

Further genes annotated to more specific terms (158):
Agk, Apbb1ip, Arhgef1, Arpc1b, Atm, Bach2, Bahd1, Batf3, Bcl2l1, Bcl3, Bcl6b, Bud13, Card11, Casp8, Ccl21a, Cd22, Cd38, Cd3e, Cd44, Cd8b1, Cdkn1a, Cimap2, Clpp, Cog6, Coro1a,
Cpm, Ctla4, Ctsl, Cxcr2, Dcaf15, Dcaf5, Dck, Dclre1c, Def6, Diaph1, Dicer1, Dnajc3, Dock2, Dock8, Dph6, Duoxa2, Dusp5, E2f2, Ebf1, Elmo1, Eomes, Ets1, Fas, Fbxo7, Fgl1,
Gk5, Gmds, Grap2, Grk6, Hbs1l, Ighg2c, Ikbkb, Ikzf1, Il15, Il15ra, Il20rb, Il27, Il2ra, Il2rb, Il7r, Inpp5d, Irf2, Irf5, Itgb2, Itk, Jak3, Klhl6, Klk10, Krt1, Lair1,
Lat, Lat2, Lepr, Lig4, Lmbr1l, Man2a1, Myc, Myd88, Ncf2, Nckap1l, Ncr1, Nek8, Nfil3, Nfkb1, Nfkb2, Nfkbia, Nfkbib, Nlrp1a, Nub1, Nudcd3, Nup210, Nxn, Pank2, Parp1, Pax5,
Pepd, Pi4ka, Pik3r1, Plcg2, Pnp, Ppp3cb, Prkch, Prkdc, Psmb11, Ptpn22, Ptpn6, Rac2, Rag1, Rasgrp1, Rassf5, Rel, Rigi, Rorc, Rras2, Samd3, Serpina3g, Siglecg, Slc1a5, Snrnp40, Spred1,
Stat1, Stat2, Stk17b, Syk, Tap1, Tap2, Tbx21, Tcf12, Tespa1, Tg, Themis, Tlr7, Tmem127, Tmprss6, Tnf, Tnfrsf1a, Tnfrsf9, Tnfsf12, Tnfsf13, Tnfsf13b, Tnk2, Tpp2, Traf3ip3, Trp53bp1, Ube3c,
Unc93b1, Vav1, Xrcc5, Zap70, Zbtb1, Zc3h12a, Zc3h12c, Zfp335

Phenotype: abnormal memory T cell number
deviation from the normal number of distinctly differentiated long-lived T cells that have the phenotype CD45RO-positive and CD127-positive
Identifier: MP:0008048
Synonyms: abnormal memory T lymphocyte number; abnormal memory T-cell number; abnormal memory T-lymphocyte number
Parent terms: is a abnormal T cell number; is a abnormal memory T cell morphology
Child terms with annotated genes: increased memory T cell number (124); decreased memory T cell number (58); abnormal effector memory CD8-positive, alpha-beta T cell number (70); abnormal CD4-positive, alpha-beta memory T cell number (73); abnormal central memory CD8-positive, alpha-beta T cell number (41)
